Organism: Saccharomyces cerevisiae
Source: YeastCyc, ConsensusPathDB

Genes (2):
ADE8, MIS1

Pathway: tetrahydrofolate salvage from 5,10-methenyltetrahydrofolate
